# visceral tracheal branch primordium

Organism: Drosophila melanogaster
Source: FlyBase phenotype annotations (phenotypic class, or the anatomical structure affected)

Tracheal primordium that develops into the embryonic/larval visceral branch. It branches anteriorly from the dorsal portion of the transverse connective primordium during stage 12, coursing anteriorly and inwardly towards the gut.

Genes whose perturbation gives this phenotype (6):
- btl (breathless): btl<H82Δ11> PMID:15848387
- ems (empty spiracles): ems<2> PMID:11992723
- gloin: gloin<319> PMID:15848387
- Gyc76C (Guanylyl cyclase at 76C): Gyc76C<2388> PMID:15848387
- salm (spalt major): salm<1> (ectopic) PMID:23444354
- sli (slit): sli<unspecified> PMID:12397103

Identifier: FBbt:00017003
Synonyms: embryonic visceral branch; P1 VisTra; visceral branch specific anlage
Parent terms: is a tracheal branch primordium; is a primary segmental tracheal branch primordium; part of tracheal pit
